# phosphatidylethanolamine flippase activity (GO:0090555)

Organism: Homo sapiens
Source: miEAA, GO Annotations indirect mature

microRNAs (66):
hsa-miR-523-5p, hsa-miR-4468, hsa-miR-92a-3p, hsa-miR-487a-3p, hsa-miR-1271-5p, hsa-miR-522-5p, hsa-miR-652-3p, hsa-miR-365a-5p, hsa-miR-182-5p, hsa-miR-873-5p, hsa-miR-526a-5p, hsa-miR-129-5p, hsa-miR-769-5p, hsa-miR-3925-5p, hsa-miR-485-5p, hsa-miR-8067, hsa-miR-519a-5p, hsa-miR-154-3p, hsa-miR-4712-5p, hsa-miR-484, hsa-miR-21-5p, hsa-miR-186-5p, hsa-miR-335-5p, hsa-miR-34b-3p, hsa-miR-518d-5p,
hsa-miR-495-3p, hsa-miR-337-3p, hsa-miR-520c-5p, hsa-miR-2278, hsa-miR-617, hsa-miR-744-5p, hsa-miR-451a, hsa-miR-518f-5p, hsa-miR-29b-1-5p, hsa-miR-202-5p, hsa-miR-4777-5p, hsa-miR-210-3p, hsa-miR-365b-5p, hsa-miR-518e-5p, hsa-miR-519c-5p, hsa-miR-6508-5p, hsa-miR-508-5p, hsa-miR-211-3p, hsa-miR-675-5p, hsa-miR-3919, hsa-miR-519b-5p, hsa-miR-4705, hsa-miR-6884-5p, hsa-miR-223-3p, hsa-miR-6501-3p,
hsa-miR-30a-5p, hsa-miR-197-3p, hsa-miR-5680, hsa-miR-3929, hsa-miR-9-5p, hsa-miR-3121-3p, hsa-miR-1-3p, hsa-miR-96-5p, hsa-miR-491-3p, hsa-miR-4478, hsa-miR-16-5p, hsa-miR-770-5p, hsa-miR-196a-3p, hsa-miR-9-3p, hsa-miR-3074-3p, hsa-miR-5087
